Organism: Xenopus laevis
Source: Gene Ontology annotations
Aspect: biological process
Evidence codes: IEA electronic annotation

Genes annotated directly (3):
- adss1.L (adenylosuccinate synthase 1 L homeolog): acts upstream of or within, IEA
- adss1.S (adenylosuccinate synthase 1 S homeolog): acts upstream of or within, IEA
- adss2.L (adenylosuccinate synthase 2 L homeolog): acts upstream of or within, IEA

Further genes annotated to more specific terms (3):
aprt.L, adsl.L, adk.S

GO term: AMP biosynthetic process
The chemical reactions and pathways resulting in the formation of AMP, adenosine monophosphate.
Identifier: GO:0006167
Synonyms: AMP anabolism; AMP biosynthesis; AMP formation; AMP synthesis
Parent terms: is a purine ribonucleotide biosynthetic process; is a purine ribonucleoside monophosphate biosynthetic process; is a AMP metabolic process
Child terms with annotated genes: 'de novo' AMP biosynthetic process (4); AMP salvage (2)
